Set: PMC3566005-pone.0055596.s002.xls-DEG list-UP Regulated In Cancer
Species: Homo sapiens
Database: Enrichr library Rummagene signatures
Study: PMC3566005
Set type: gene sets mined from supplementary tables of open-access papers
Resource: https://rummagene.com/

Labelled up (527):
GJB1, COL10A1, PLPP2, ZNF722, UBE2T, CCDC160, STIL, CDCA3, ACSM3, GALNT7, PRSS22, KIF20A, LEMD1, SLC4A11, FAP, ALDH3B2, DNAJC22, ESRP1, MELK, BUB1, ENPP3, IGFL2, STEAP3, CRABP2, RET,
CTHRC1, P2RY6, KRT80, MX2, KNOP1, PKIB, EFNA5, MAP7D2, NELL1, LDAF1, EEF1A2, RGS17, ATP1B1, CDH1, TBX6, COL5A2, FUT2, ESPN, ADAMTS14, KIF4B, PODXL2, EFNA4, FUT8, FBXO32, BUB1B,
ST6GALNAC1, CCN4, MND1, PLEKHN1, MX1, MMP11, FCGBP, ANKRD22, TFF1, STEAP1, ZWINT, SBK1, ERN2, SLC35F2, MZB1, PTPRH, MYBPH, MESP1, SMPDL3B, PCDH7, CAPN5, FCRL3, ECT2, CA9, STRA6,
ABCB9, SGK2, KLHDC7A, PSG8, PSG4, GCNT3, ADGRF1, LGI2, ZNF726, SLC9A7, PLAU, SDC1, DNAH14, GLB1L2, CD79A, UNC5CL, NDC80, MUC20, FA2H, CEACAM7, CAPN12, KCNN4, IGFL4, PLEKHS1, SEZ6L2,
ANLN, PSG6, SFRP2, GALNT14, CP, PDK1, MROH6, LAPTM4B, AK4, STK39, ENC1, RASAL1, ARHGEF19, GPR160, FBXO16, GINS2, TUBB2B, SRPK3, FGD6, PNMA8A, ITGB8, BCL2L15, TPBG, CHRNB1, NHS,
QPRT, ALDH1L1, GCNT1, TMEM63C, CLDN3, KIF4A, UGT8, PKMYT1, NLN, ZNF718, CFB, TMEM184A, PSG7, PCP4L1, LAMP5, H2AC8, TPX2, RHBDL2, HOXA10, CCNE1, SLC52A2, REEP6, SERTAD4, P4HA3, ATP10B,
CEACAM6, SLC5A3, NCAPG, CXCL14, ETV4, SOX2, ZNF735, KNTC1, SLC41A2, ACY3, FRK, AK4P3, SLC12A2, SLC60A1, HOXC11, COL11A1, GPR87, HOXB9, TGFA, TMED3, RHBDL1, DEPTOR, SPP1, ATP6V0A4, SPDEF,
TNS4, ZDHHC9, CABYR, KRT16, STYK1, CHST5, TNFRSF17, SYT7, HS3ST1, GALNT6, LRP8, TRIP13, GLB1L3, S100B, CAPNS2, ATAD2, TRIM17, LGSN, HOXC10, SLC27A2, PHKA1, COL17A1, CXCL13, GRHL2, EPHX3,
ZNF679, GOLGA7B, SRD5A3, INAVA, DLGAP5, TSPAN6, MAL2, RAB27B, MUC21, POF1B, HOXB2, HOXC4, LY6D, BACE2, ZNF506, CLIC6, CILP2, AHNAK2, FOXM1, CAPN8, CD207, H2BC5, SLC52A1, KRT15, IGSF9,
LYPD1, HOXD1, FUCA1, ADAM28, H2AC4, STK32A, BARX2, ERICH5, FGF11, HKDC1, TMEM156, TENM4, TMEM92, PRDX4, RALGPS2, TEX9, IL13RA2, PTK6, SYT12, PCLAF, CLDN4, SCG5, SGPP2, PPP1R1B, CCNO,
CDC6, TMPRSS11E, VSTM2L, SLC29A4, LAD1, LRRC31, SPACA4, COL9A2, PNOC, FCRL5, RAB38, PHLDA2, HABP2, RAB19, CLEC5A, TUBB3, EPCAM, DNAJC12, MKI67, PYCR1, MANEAL, AMBP, ABCC3, CDCA7, GPT2,
TBX15, DPP4, PLAT, ZNF486, MYO3B, DNA2, TMEM59L, WFDC3, ARHGEF38, ACE2, CHAD, SPINK1, XKRX, BCAS1, PSAT1, TFAP2A, SLFN11, MEX3A, NEK2, S100A2, CHODL, TRIM2, CHRDL2, DIO2, PROM2,
IGFBP3, CLDN2, TMPRSS4, TMEM45B, BCL2L14, PODNL1, CD24, ACHE, PCSK1N, EFNA3, MB, TRPV4, HMGB3, IGLL1, ERO1A, STEAP1B, SCIN, GDF15, GJB2, CAPN13, THBS2, WFDC2, PDXDC1, CCSER1, CR2,
SLC2A1, CHEK1, TMC5, AURKB, LY6E, SRPK1, NT5E, B4GALNT3, CBLC, RHPN1, CDC45, TK1, SCUBE3, FHL2, RNF43, PLA2G4E, EFHC2, SPAG4, MCM10, SERINC2, ZNF595, NQO1, MFSD6L, UHRF1, MSI2,
ZNF716, IQGAP3, FERMT1, CHST6, ST14, RMI2, KCNK5, HELLS, RAMP1, GREM1, TRIM46, PSG1, DOK5, SRPX2, POU2AF1, MPV17L, B3GNT3, RHOV, TXNDC17, CCNB1, LRIG3, PPP1R14D, DIO1, GGCT, HS6ST2,
NUSAP1, TMPRSS13, TSPAN1, CIT, CRLF1, TNFRSF21, HOXB7, MYBL2, ITGA11, ZNF117, COMP, ZNF728, IKZF2, DSP, DERL3, TOX3, SLC67A1, CD180, HMMR, HOXC6, CD19, BIRC5, SPTBN2, ARHGAP40, DPEP1,
GATM, NAALADL2, NME1, SUSD4, VCAN, GPX2, ZNF708, CXCL17, BNIP5, OCIAD2, SLFN13, CLDN10, TONSL, KCNQ3, CATSPERB, ALDH18A1, GOLM1, TMEM177, MDK, CDKN3, PDIA4, PRELID2, MMP10, C2CD4A, EHF,
CDC20, EPHB2, SIX4, CEP55, SOX4, SYCP2, GMDS, KIF26B, GSDMC, SIX1, BLNK, SCGB3A1, SPAG5, EFCAB3, FOXA3, MACC1, COL3A1, CILP, PLK1, LGR4, XDH, ZNF732, IGLL5, SUGCT, SULF1,
CEACAM1, EYA2, FCRL2, KDELR3, PITX1, AGR2, SERPIND1, CDCA8, TOP2A, PLEK2, VIL1, PSG9, RRM2, CLDN9, SLC25A10, PSG3, ENPP5, SULT1C2, CENPK, CCNB2, MIA, HCAR1, KIF2C, CDCA5, THNSL1,
FCRLA, NUF2, GFRA3, CEACAM5, SPINT2, LRRC15, MAD2L1, NCCRP1, CCN6, STK31, MMP1, PIGR, VTCN1, TFAP2C, PROM1, F2RL1, ZNF90, RECQL4, RAB26, CENPF, IYD, PPP1R14B, SOWAHB, SLC6A3, STX1A,
CDH3, RCC1, HOOK1, MMP7, SLC39A11, FUT2BP, RAD51AP1, IGFBP2, PDXDC2P, IGFL3, SLC17A9, GRAMD2B, CES3, ERI2, GRHL1, TRIM6, EGLN3, PPAT, ZNF490, PGM2L1, SACK1A, TESC, NECTIN4, COL1A1, PC,
IGF2BP3, KIF11
